Gene list: Adams Oliver syndrome
Species: Homo sapiens
Database: Enrichr library Rare Diseases GeneRIF ARCHS4 Predictions
Set type: genes associated with a disease
Resource: https://www.ncbi.nlm.nih.gov/gene/about-generif

Genes (200):
ABL1, AC255361.1, ACTN1, ACTN4, ACVRL1, ADAM15, ADAMTS1, ADCY6, ADGRA2, ADGRF5, ADGRL4, AFAP1L1, AFF4, ANGPTL2, ANO6, APLN, APLP2, ARAP3, ARHGAP35, ARHGEF11, ARHGEF15, ARHGEF17, ATP2A2, ATP2B4, BCAR1,
BCL6B, BMPR2, C1R, CAVIN1, CD151, CD276, CD81, CD93, CDC42BPB, CDH5, CHPF2, CLEC14A, CLIC4, CNOT12, COL15A1, COL16A1, COL18A1, COL4A1, COL4A2, COL6A2, CRIM1, CTNNA1, CTNND1, CYFIP1, DAB2IP,
DAPK3, DCHS1, DDR2, DLC1, DOCK6, ECE1, ECSCR, EFEMP2, EFNB2, EHD2, EHD4, ENG, EPAS1, EPHB4, EVC, EXT1, FAM43A, FBLIM1, FGD5, FLNA, FLNB, FLT1, FLT4, FMNL3, FNDC3B,
FOSL2, FRMD6, FSCN1, FURIN, FZD4, GASK1B, GJA4, GNS, GPR107, GSN, H6PD, HDLBP, HEG1, HSPG2, HYAL2, IGF2R, IGFBP4, INF2, ITGB1, ITGB5, ITPRIPL2, JCAD, KANK2, KDR, KIF13A,
KIF1C, KIRREL1, LAMA2, LAMA4, LAMB1, LAMB2, LAMC1, LAMP1, LASP1, LATS2, LIMS2, LMNA, LMO7, LRP1, LRRC32, LTBP2, LYVE1, MAP3K6, MAP4, MAPKAPK2, MCAM, MGAT4B, MMP14, MMRN2, MPRIP,
MRC2, MYH9, MYL9, MYLK, MYO1C, MYOF, NCOR2, NDST1, NFE2L1, NFIC, NHERF2, NIBAN2, NID1, NOTCH4, NRP1, NUCB1, PALM2AKAP2, PARVA, PCDH12, PDGFB, PDGFRB, PECAM1, PHLDB1, PLOD1, PLXNB2,
PLXND1, PPARD, PTPRB, PTPRM, PXDC1, PXDN, RASIP1, RBMS2, RHBDF1, RHOB, ROBO4, RPS6KA2, RRAS, RRBP1, SASH1, SDF4, SEC61A1, SELENON, SERPINH1, SH3PXD2A, SH3PXD2B, SHC1, SKI, SLC12A4, SLC9A1,
SMTN, SNX33, SOX18, SPTBN1, TANC1, TAOK2, TGFBR2, THBS1, THSD4, TIE1, TIMP2, TLN1, TMEM127, TNS1, TNS2, TNS3, TPM4, TRIO, TSPAN9, TTYH3, UNC5B, VWF, WDR1, ZC3H7B, ZDHHC5
